Transcription factor: NKX1-1 (NK1 homeobox 1)
Species: Homo sapiens
Database: ChEA3 tissue library, colon
Content: genes co-expressed with the factor in samples of this tissue

Co-expressed genes (300):
RP11-642E20.5, DNM1P30, BRK1P2, LA16C-2F2.5, MYCLP2, RP11-395B20.2, RP11-107E21.1, IGHVII-51-2, RP11-183E24.1, RP11-284H12.1, ARL2BPP5, AC006445.1, RP11-208C17.4, FAM90A18, FAM90A19, RP11-2A1.1, HSPA8P17, CTC-394G3.2, RP6-29D12.3, RP11-528A4.3, IGHV3-57, GAGE12B, RP11-456J20.2, TRIM60P15, RP11-432M8.12,
GFRA4, CTB-55P19.1, GRAMD4P6, RP11-485B17.12, RP11-321E2.11, DEFB110, RP11-797H7.6, RP11-335E8.1, RP11-413N13.1, CTD-2335L22.6, MTND5P41, RP11-536C10.14, AC010975.2, AC073464.6, SRIP1, SCP2D1, MRPL35P1, RP11-10A7.1, AP001342.1, RPF2P2, OR7A1P, RP11-762J3.1, CTD-2012B7.1, RP11-545G3.2, RPL12P3,
MTCO2P3, AC011225.1, HSFY5P, RP11-51I5.1, WI2-2373I1.1, RP1-107N3.1, RPL12P46, RPSAP50, RP11-358N4.3, RP13-539F13.2, RP11-498M14.2, RP11-126O22.4, PSKH2, AC009963.4, AC018696.4, CH17-333M13.2, RP11-757O6.4, RP11-118M12.1, FTLP16, GTF2IP2, RP11-232D9.2, OR4H12P, RP11-548B3.3, NEK4P2, RP11-856M7.8,
RPL7P1, RP11-8L8.1, RP11-272M24.2, OR52Z1, VN1R40P, DIS3L2P1, OR7E5P, OR7E33P, RP11-448N3.1, CCNB1IP1P2, RP11-26C10.1, TRAJ31, THAP12P4, PATE3, RP4-639J15.2, TRAV15, AC090498.1, HMGN2P22, OR51A9P, SBK2, CTD-2258A20.3, RP11-131O15.2, TRIM51G, RP11-126O22.8, RP11-656A10.1,
RP11-48L13.1, RP11-161P17.2, RP11-846F4.11, KRT17P3, SNRPGP6, MTHFD2P5, RP11-109F19.1, NECAP1P1, ACTRT2, IGLV3-2, AC139085.2, RPL7AP72, SKOR2, TAS2R7, OR5D18, KIF2B, NUP210P1, RP11-177A2.5, AP006288.1, RBMY2QP, MTND5P24, NKAIN1P1, KRTAP4-3, TRGVA, MTND2P20,
PGAM1P4, ABCD1P4, AC138647.1, AC152010.1, RP11-1053O12.1, FTHL18P, RP11-378I6.3, CTC-459F4.7, TFF2, RP5-905H7.7, RP11-432M8.7, VN1R78P, CYCSP33, CTD-2057J6.1, SETP12, RP11-539G18.1, NEFL, THEMIS3P, WBP1LP6, HMGN1P4, HMGN2P21, MOCS1P1, AC114760.1, CTB-88F18.2, RP11-47G4.1,
REXO1L6P, SIGLEC21P, KCTD10P1, RP5-998G20.1, OR2S2, USP17L18, OR2T12, LYPLA1P3, RCC2P5, RP11-552J9.14, OR51A5P, RP11-719L21.1, RP6-22P16.1, OR51T1, RP11-1217F2.21, RP11-49P4.7, VN1R65P, RP11-9M16.3, RP1-321E8.5, OR10G2, HAUS4P1, RP11-1037D22.1, SATL1, PRSS1, RP11-93O17.1,
CT476828.20, MTCO2P29, DUX4L16, RP11-384L8.2, STUM, CTB-147N14.4, FANCD2OS, FUNDC2P3, RP11-613E4.4, RP11-210H10__A.1, OR4N1P, SAR1AP3, RP11-19N8.3, GAPDHP56, RP11-447H19.3, RP11-187C18.4, RP11-104C4.2, RP11-434J24.2, IGHVII-30-1, PRSS3P2, MTCO3P7, H4C1, SSU72P6, TTC39DP, OR5H14,
RPL36AP53, RP11-407N17.2, FAM90A12, RP11-215C7.3, CTD-2144E22.11, RP1-209B9.2, RP11-401G5.1, BRD9P2, RP11-8J23.1, TRPS1, RP11-680G24.1, GS1-345D13.1, RP11-347C18.4, RP11-35N6.6, FADS2, RP11-1252D15.1, OR8K5, RPL18AP8, RP11-745K9.2, RPSAP68, CCNT2P1, DUX4L27, OTP, LL22NC03-23C6.12, DBX1,
SRD5A3P1, POU3F4, PDE10A, HMGB1P15, OR5M13P, OR8B8, KCNMB3P1, RP11-467J12.3, AC016727.3, COX6CP17, EIF4A1P13, DBX2, CFC1, AC084121.17, PDE6H, ZNF402P, RP11-752G15.4, RP11-40C6.2, RP11-560A7.1, RP11-122G18.9, CCT8L2, RP4-736I12.1, PPP1R26P2, MTCO3P38, NEUROG1,
HNRNPA1P10, MTND1P21, BTBD17, SUMO2P4, DCAF13P2, KATNBL1P5, PSMD1, DRD2, RPL18AP14, NECTIN4-AS1, AGRN, RP11-113D19.9, OR4K6P, RP11-17E4.1, TUBB3P1, ADAM23, HOXB1, CROCCP1, RPL12P39, AC068831.12, PPP1R17, OR5BN2P, GPRASP3P1, CRYGFP, WNT7A,
KB-226F1.5, FAM231B, CHCHD2P4, SLITRK2, ERAS, AC006070.12, NNAT, MTND6P16, IGDCC3, RP5-1087E8.2, ELOVL4, LRRN1, OR6K2, RPL26P20, RP11-613E4.5, RP11-124D9.1, NPNT, NEUROD4, CTD-3057O21.1, NCAN, INA, RP11-293K19.1, KIR2DS5, RP11-252I13.1, SLIT1
